Organism: Dictyostelium discoideum
Source: Gene Ontology annotations
Aspect: cellular component
Evidence codes: IBA biological aspect of ancestor

Genes annotated directly: part of, IBA (7):
- maea (CT11-RanBPM domain-containing protein)
- DDB_G0288313 (hypothetical protein)
- DDB_G0283017 (hypothetical protein)
- armc8 (armadillo repeat-containing protein)
- DDB_G0274829 (hypothetical protein)
- DDB_G0284149 (hypothetical protein)
- DDB_G0292780 (hypothetical protein)

GO term: GID complex
A protein complex with ubiquitin ligase activity that, in Saccharomyces cerevisiae, is involved in proteasomal degradation of fructose-1,6-bisphosphatase (FBPase) and phosphoenolpyruvate carboxykinase during the transition from gluconeogenic to glycolytic growth conditions. It appears to play a broader role in cellular homeostasis and development in other species.
Identifier: GO:0034657
Synonyms: C-terminal to LisH complex; CTLH complex
Parent terms: is a ubiquitin ligase complex
